Organism: Mus musculus
Source: Rat Genome Database disease ontology annotations
Evidence codes: IMP mutant phenotype; ISO sequence orthology

Genes annotated directly (4):
- Mx1 (MX dynamin-like GTPase 1): ISO from CTD PMID:178595 | susceptibility, ISO PMID:28396461
- Ace2 (angiotensin converting enzyme 2): severity, IMP PMID:24800825 | treatment, ISO PMID:24800825
- Ptgs2 (prostaglandin-endoperoxide synthase 2): ISO PMID:18613795
- Ripk3 (receptor-interacting serine-threonine kinase 3): ameliorates, IMP PMID:28423682

Disease: avian influenza
An influenza that results in infection located in respiratory tract of humans, domestic and wild birds, has material basis in Influenza A virus (Alphainfluenzavirus influenzae), which is transmitted by contact with infected poultry. At least five strains of avian influenza A viruses (H5N1, H7N3, H7N2, H7N7 and H9N2) are known to cause human infections. The infection has symptom fever, has symptom cough, has symptom sore throat, has symptom muscle aches, has symptom nausea, has symptom diarrhea, has symptom vomiting, has symptom neurologic changes, has symptom pneumonia, and has symptom acute respiratory distress.
Identifier: DOID:4492
Synonyms: Avian Flu; avian influenzas; bird flu; Fowl Plague; influenza in bird; influenza in birds
Parent terms: is a influenza; is a Bird Diseases
